# central nervous system projection neuron axonogenesis

Organism: Danio rerio
Source: ZFIN single-gene phenotypes, by affected structure or process
Aspect: biological process

Generation of a long process of a CNS neuron, that carries efferent (outgoing) action potentials from the cell body towards target cells in a different central nervous system region.

Genes whose perturbation gives this phenotype (13):
- ppp4ca (protein phosphatase 4, catalytic subunit a): (disrupted) WT + MO5-ppp4ca ZDB-PUB-120510-20
- glrx2 (glutaredoxin 2): (disrupted) WT + MO1-glrx2 ZDB-PUB-111206-8
- tbx6 (T-box transcription factor 6): (disrupted) tbx6<te314a/te314a> ZDB-PUB-970210-13
- dpysl2b (dihydropyrimidinase like 2b): (disrupted) WT + MO2-dpysl2b ZDB-PUB-111206-8
- kifbp (kinesin family binding protein): (disrupted) kifbp<st23/st23> ZDB-PUB-080209-11; (disrupted) kifbp<st23/st23>; rw0130aTg ZDB-PUB-080209-11
- gli2a (GLI family zinc finger 2a): (disrupted) gli2a<ty119/ty119> ZDB-PUB-970210-13
- tpp1 (tripeptidyl peptidase I): (disrupted) tpp1<sa11/sa11> ZDB-PUB-130423-4
- kif22 (kinesin family member 22): (disrupted) WT + MO1-kif22 ZDB-PUB-120510-20
- kctd13 (potassium channel tetramerization domain containing 13): (disrupted) WT + MO2-kctd13 ZDB-PUB-120510-20
- mapk3 (mitogen-activated protein kinase 3): (disrupted) WT + MO5-mapk3 ZDB-PUB-120510-20
- ccsapb (centriole, cilia and spindle associated protein b): (disrupted) AB + MO1-ccsapb + MO4-tp53 ZDB-PUB-120412-14
- coro1a (coronin 1A): (disrupted) WT + MO1-coro1a ZDB-PUB-120510-20
- tlcd3ba (TLC domain containing 3Ba): (disrupted) WT + MO1-tlcd3ba ZDB-PUB-120510-20

Further genes annotated to more specific terms (5):
ntn1a, ncam1a, cnr1, ntn1b, robo2

Identifier: GO:0021952
Parent terms: is a central nervous system neuron axonogenesis
Child terms with annotated genes: anterior commissure morphogenesis (4); posterior commissure morphogenesis (2)
